Organism: Drosophila melanogaster
Source: FlyEnrichr library GO Biological Process GeneRIF Predicted zscore
Set type: genes predicted for the term from their co-expression with genes already linked to it

Genes (95):
2mit, 5-HT1A, 5-HT2B, Ace, Actbeta, AGO1, Alk, alphaSnap, aPKC, Aplip1, Appl, AstC-R2, CaMKII, CASK, chn, cmpy, comm, Cow, cpo, ctp, dlg1, Dlip3, drl, eIF4EHP, Eip75B,
elav, Eph, FMRFaR, fred, futsch, fwe, Galphao, Gfrl, Hr3, Hs3st-A, Hs3st-B, jeb, kn, Lar, lov, Mef2, mei-P26, Met, mGluR, miple1, Nep3, Neto, Nlg2, Nlg3, nmo,
noc, Nrg, Nrx-1, nSyb, nwk, Oamb, Octalpha2R, pHCl-1, Pka-C1, Plc21C, Pur-alpha, Rab3, RabX4, Rbfox1, rg, RhoGAPp190, robo3, Rtnl1, Schip1, Sdc, Sema1a, Sema2b, shakB, Shal, shi,
side, skl, Snap25, sns, SoxN, Sxl, Syt1, Syt4, Tace, tau, TBPH, Ten-a, ths, TkR86C, Tob, Toll-6, tow, toy, unc-104, Zyx

Set: muscle organ development (GO:0007517)
